PMC2800233-gkp882 nar-01053-met-g-2009-File009.xls-Sheet1-The Basic Statistic Of 63 Novel Promoter CGIs Identified Only By CpG MI MITF
Homo sapiens, Enrichr library Rummagene transcription factors

Study: PMC2800233
Set type: gene sets mined from supplementary tables of open-access papers
Resource: https://rummagene.com/

Genes (48):
ACTN2, ADPRHL1, ALDH3B1, BRD4, C1QTNF5, CDHR2, CEACAM1, CEACAM5, CEACAM6, CEACAM7, DNAJC12, FMOD, FOXN1, GABRA3, HAS1, ITIH3, KAT7, KIF2B, LDHD, LILRA1, LILRA2, LILRA3, LILRA4, LILRA6, LILRB1,
LILRB2, LILRB5, MFRP, NKX2-3, PER1, POU4F1, PSG1, PSG3, PSG4, PSG6, PSG7, PSG8, PSG9, RNF26, SACK1E, SLC25A34, TESK2, TOM1L2, UBXN10, UCN2, VPREB3, ZNF407, ZNF436
